# Leukemia_Figueroa09_1035genes

Organism: Homo sapiens
Source: GeneSigDB
Tissue: Leukemia
Study organism: Human
Platform: affy_U133Plus2
Source paper: PMID 19168792, TableS31

TableS3 Genes differentially methylated between CEBPAsil cases and normal CD34+ bone marrow cells

Genes (804):
ITGBL1, C1QTNF3, SYNE2, PDZRN3, ICAM3, FNDC4, ZIC4, FARP2, SORCS1, SMIM43, ZNF582, GALNT5, IL2RA, CEP78, SPATA18, NDNF, SKAP1, RUSC1, SFRP1, ETV1, DLX2, MCOLN3, SCUBE3, PCDHB1, MRPS21,
SCG5, MLF1, LRIG3, MYH7, GABBR2, PDE10A, PEX16, CD40, KCNN2, RNF207, GPR149, NPNT, ZIM2, BPNT1, ZNF667, DOCK5, PPP1R1A, APOB, SERPINB8, ZAR1, TCEAL2, PRKCZ, TPM1, PUS3, FGF5,
EHF, SPDYA, GPR173, TMEM266, STX18, PCDHB18P, THPO, GABRB3, TRIM59, FRMPD4, IRS4, GALM, TBX22, NEFM, MEOX2, TACSTD2, SYT6, ZNF471, C12orf56, AQP5, KNSTRN, MDGA1, GLG1, CIART, TPBG,
CNN3, ADCY1, IL2RG, BTAF1, CYP26C1, WDFY3, FOXE3, KCNJ9, OPRK1, CFAP45, BTG4, ST6GAL2, CPLX2, SMAP1, IRAK3, HTRA1, NXPH2, MIER3, CD3D, SERPINA10, PCDHA9, ZNF662, NLRP10, VWA3B, POU4F2,
MRPS15, SEMA5A, ADRA2C, PKIB, DIO3, NFIB, CELSR3, LRPAP1, MOGAT1, CHL1, REXO2, CHST2, TBC1D8B, GPRC5B, EXOC1, GALNT9, RELN, PCDHB11, RECQL5, ATP5MC2, WNT2, RHOH, MIPOL1, C19orf33, LBX1,
KRTAP10-12, SLC40A1, MYL4, KIF12, ZDHHC6, NKX3-1, GRHL2, TMEFF2, MALT1, GRIN3A, PCDH17, LONRF3, PHTF1, PDK4, ADAMTS20, NDRG4, DSC3, KCTD16, PPARGC1A, DRD1, CACNA2D1, PTP4A1, CACNA1E, ABLIM1, RAX,
PTPRZ1, SALL3, ATN1, SYT10, SACK1B, GRID2, LATS1, CANT1, PCDH18, SSTR1, FIZ1, CCBE1, SLC1A6, CDH3, CCDC178, TMEM263, HTR1B, PFN2, BRINP3, KTN1, MAP7D3, PTHLH, LRATD1, LGR5, ZNF540,
EFS, BASP1, RIPPLY3, SINHCAF, IGFBP7, CHAT, USH1G, L1TD1, TAF3, CACNA1G, PAQR5, IGSF21, SLC2A3, HMHB1, NKX2-2, TRAF1, IRX6, PTGIS, OPHN1, EXOC8, B4GALNT1, SLC66A1LP, HOXD1, DUSP8, ZNF229,
DOK5, OSMR, ARHGAP6, ANKRD45, TBC1D31, ZNF18, NRCAM, EFNA5, ATOH1, PPP2CA, GRM6, NKX6-1, PRR18, GRIN2B, PCDHB16, PCDHB17P, SUSD5, PRRG1, MT2A, EDEM1, PTPRR, TNFRSF1A, MAB21L1, PCDHB15, OXTR,
HOXA2, RPSA, CYP4F11, HSPA12A, LRRC4C, ELAVL2, ARMC1, MYO5B, MAP7, C6orf141, PRDM14, LHFPL4, PTPN13, IFT56, NPAS3, ALX3, SRPRB, CDKN2B, UHMK1, PDLIM3, PAX9, PITPNM3, TMTC1, CPOX, SPTBN4,
COLEC12, VWC2, LMCD1, UBE2E3, ZNF502, PRLHR, HOXA5, BMP7, ALDH1A3, C12orf42, P3H2, SLC6A15, HCN4, SPMIP5, PRRX1, ASNS, FERD3L, RASAL1, MACROH2A2, SUPT20H, PABPN1, ZNF225, ZNF232, BST2, DIRAS2,
DMRT2, GP9, MINAR1, DPYSL4, CHGB, DMRT1, RHEX, GABRD, ESX1, VSTM2A, NOVA1, AQP4, GABRG3, LAMB1, CHMP4C, CDKN2A, KALRN, NCKAP1, GRM1, OSBPL1A, CHD5, RXFP3, ZIC5, SCP2, IL11RA,
KCNK12, CCR7, ZNF560, HECW2, SLITRK4, MAGI1, GJB6, KAT7, SYT17, CNOT1, FLRT2, CACNA1S, SATB2, EDN2, WNK3, GLRA1, CDX2, GSC, CALCOCO1, FOXD1, ZNF84, ZNF454, IGLL1, NUDCD1, EYA4,
SALL1, XPNPEP2, MLPH, TMEM179, GPR6, BMP6, KCTD14, SORCS3, VPREB3, SOX11, CAMK1, BDNF, CLXN, FOXQ1, EXOSC3, CCDC34, TERF1, JPH1, ZNF300, CDO1, PCDHGC5, PIGZ, ARHGAP29, PDE7A, COL25A1,
GSX1, TIPE2, NRP2, PCDHB10, CLIC6, FSCN1, PRIMA1, GPAT4, LDAH, VAX1, OTP, MARK1, FGF19, ACTA1, SPRING1, PYGO1, FSTL1, CDS1, HLF, CLIC2, PLAAT1, HAPLN1, GPR26, BMP3, EXOSC2,
OTOP1, SLC6A11, SOX3, MSX1, BARHL2, ZNF549, RGS6, FBXO2, GJB3, SP8, ANTXR1, NEUROG1, SLC6A5, PRSS16, IGFBP5, DNM3, CDK8, SMPDL3A, HCN1, ERICH1, MOS, IGF2-AS, GOLM1, IRF8, TBX4,
RAB3C, GIPC2, LZTR1, NRN1, LHX3, CADPS2, PRUNE2, HOXD11, ADAMTS9, DCC, RGMB, GUCY1B1, ZCCHC9, MARCKS, ZBTB11, CA10, ASCL2, ADAMTS19, RGMA, ACOX3, ASB10, INTU, TFPI2, PTGFR, SLC26A5,
SLITRK2, WNK2, PENK, TDRP, CIMIP1, C1orf74, SIX3, GULP1, LPL, SBF2, ISCA1, KCNQ3, MANEAL, CDCA4, PCDHB6, PCDH8, EID2, ADAM12, CTCFL, TBX2, HOXD4, CLDN1, TCERG1L, MACROD2, ITGAE,
AFAP1, PGR, TAOK3, NHS, OAZ3, CTNNA2, PTPRO, SRD5A2, HAND2, ULK1, DMRTA2, TUBGCP3, ZNF804B, TRIM36, ZFP28, THRB, CITED4, UEVLD, KIDINS220, CCL1, PMAIP1, FOXG1, ICA1L, L3MBTL4, SMC3,
ABCC3, NKX2-8, CDH8, CTDP1, SCTR, MSX2, KRT34, FAXC, PROK2, CCDC185, ZNF462, TNIP1, RANBP10, MAP6, GAL, PTCHD1, KIF1B, SNCAIP, DPM1, PROP1, PAF1, MAP7D2, GDAP1L1, TAC1, STMN2,
CDC42BPA, FAM81A, WBP1L, DOK6, HOXC12, PGAP4, ZNF264, LMTK3, CCDC68, FEZF2, VSX1, COL21A1, COL26A1, DZIP1, FECH, NOS3, SAMD12, GPR50, CXCL1, ESM1, GALP, FGF17, MRPL55, GHSR, QARS,
PTPRK, TNPO3, HMX1, KRT81, CFAP20, SIM1, HOOK1, AP3B2, RAB3IL1, NR2F2, PRKACA, POU3F4, CTSL, EVX1, HOXB2, SIX1, PCDHB8, CFAP91, TUB, RBP7, SLITRK3, NKX2-5, BOLL, CDK5R2, GATA6,
MYO7A, TFAP2C, COPG2, H1-7, B3GAT2, POU3F2, ZNF132, WNT4, CD276, CFAP53, LRAT, NKX2-1, TNK1, THBS4, ZNF565, FADS6, BTNL9, KLF3, PHF20, CNKSR3, SIT1, SHC1, ZNF395, GRM3, TWSG1,
NPBWR1, SOX13, PLEKHH2, CA14, PDYN, FOXF1, TWIST1, CNTNAP5, ADCY8, CCDC60, NELL1, SFRP2, DKK3, AMER2, CACNA1A, ALKBH3, NUP58, PHOX2A, FOXA2, UBE2W, KIF26A, TRIM67, NXPH1, NEFL, SIX6,
KCNS2, DEPDC1B, ICAM2, SHROOM1, GDF3, FTSJ3, RERG, CACNG8, KCNH5, SDC1, SH3TC2, TUBB6, IZUMO1, RNH1, ELAVL3, GALR1, SPIRE1, LYPD1, DUOXA1, COL4A1, OR5T1, GPR39, PCDH1, FRMD3, PSAT1,
CDX4, PTPRT, CEP192, UACA, CCN1, TJP1, PCDHGB7, MSRB3, PCDHB14, LAPTM4B, DSP, A4GALT, H2AC25, MYOD1, HS3ST3A1, NEUROD1, PIGV, EPHA7, PRDM13, FAM50B, FGF20, CADPS, RHBDL3, COCH, SLC22A17,
SMS, KCTD12, PTF1A, PRLR, ELOVL2, SMCO4, TLL1, CHST6, ABHD10, EPB41L4A, PNPT1, STXBP6, POFUT1, VGLL2, ARHGEF7, PRDM4, GDNF, CACNA1B, NMU, LIN7A, MIR9-1HG, KCNA4, SYDE2, ZFHX2, ZNF875,
GREM1, IFNLR1, NPY5R, SLC4A11, DHRS7B, BMP8A, OSGEP, GRIA2, CLEC14A, SCG3, SLC35A1, LRFN5, TTC14, MAST4, TMEM181, WBP2NL, CYP7B1, ADAMTS15, NOL4, WFDC2, RNF2, CBR3, MYF6, KCNK13, MATR3,
DBX2, DLGAP3, PPP2R2C, WNT16, ZNF804A, ARK2C, NPAS4, HSPA4L, ICAM4, FBN2, GLRA3, EPHA3, MORF4L1, FOXL2, UQCC2, TCF21, PKDREJ, PDX1, PROX1, LRRTM1, ESRRG, SLC6A2, ATG2B, STRIP2, PEG10,
ME1, CXCL5, KRT19, CACNA2D3, KRTAP10-3, SP5, RASGRF1, CFAP184, PAQR4, MOCOS, ZDBF2, WWTR1, VN1R2, HECW1, HMGA2, MYO10, SLC8A3, PRF1, OGDHL, TSN, GTF2A1, CYP26B1, LIN28B, PRICKLE1, EPHA5,
ZNF281, TMPRSS3, SOWAHA, CDR2, SIAE, HOXD8, PRDM6, SLC46A2, LHCGR, NDP, PXDC1, CEMIP, BMERB1, VCAN, SRF, GFRA1, DMRT3, EML1, SLC25A51, HPSE2, JOSD1, HLA-DQB1, OCLN, PITX2, L2HGDH,
MED25, ITGA8, STC1, INSM1, LRRC36, DDIT4L, AP1G2, DACT2, GPR139, ZNF787, RAB11FIP2, ADGRA1, PRLH, FBXL7, PABPC5, BLNK, PCDH20, ALS2, SLC2A8, SOX21, UTF1, FEZ1, GPRIN2, MAP1LC3A, NID1,
DCDC2, C1QL2, FUT9, GRM7
